Curated Gene Ontology annotations of one organism
Evidence codes: IMP mutant phenotype; IPI physical interaction

caspase binding (molecular function, GO:0089720)
- ORF71 (DED domain-containing protein): enables, IPI with UniProtKB:Q14790 PMID:9343261

negative regulation of apoptotic process (biological process, GO:0043066)
- ORF71: involved in, IMP PMID:9343261

Organism: Bovine gammaherpesvirus 4
